Organism: Homo sapiens
Source: Probes & Drugs

Targets (11):
- CDK7 (cyclin dependent kinase 7): inhibitor; biochemical pActivity 6.4
- CDK9 (cyclin dependent kinase 9): biochemical pActivity 8.25
- CDK10 (cyclin dependent kinase 10): degrader; cellular pActivity 6.6
- MAPK15 (mitogen-activated protein kinase 15): biochemical pActivity 7.1
- GSK3A (glycogen synthase kinase 3 alpha): biochemical pActivity 8.09
- NR1I3 (nuclear receptor subfamily 1 group I member 3): biochemical pActivity 5.34
- CASK (calcium/calmodulin dependent serine protein kinase): biochemical pActivity 6.36
- CCNT1 (cyclin T1): biochemical pActivity 8.25
- CDK1 (cyclin dependent kinase 1): inhibitor; biochemical pActivity 6.77
- CAMKK2 (calcium/calmodulin dependent protein kinase kinase 2): biochemical pActivity 5.57
- CDK2 (cyclin dependent kinase 2): inhibitor; biochemical pActivity 7.21

Compound: THAL-SNS-032
